DLX2 (distal-less homeobox 2)
Homo sapiens, ChEA3 tissue library, colon

Content: genes co-expressed with the factor in samples of this tissue

Co-expressed genes (300):
RP11-174O3.1 KRTDAP TNFRSF10D ASB10 RP11-959F10.6 ALLC FNDC7 PRX MSH4 HIPK4 SPATA31H1 CFAP53 YWHAQP7 GUCY2D CD55 SPATA22 AC016831.6 DIPK2A GARIN5B RPSAP52 SLC25A20P1 RP11-2C24.5 EVPLL IFNWP2 CFAP161
IFITM10 FAM47B IL31 ZBTB11 CTB-164L20.1 C20orf173 SLC6A3 CATSPERD RFPL3S MEX3C KLHL15 GTF2B TEKT3 RP11-342M1.6 AC107982.4 VHLL IFNA2 TWF1P1 SLC6A13 TMEM81 GPR156 CCDC62 DBR1 CCNB1IP1P1 SPMAP1
PCDHAC1 ADAM5 RP11-849F2.7 SLC22A10 RHOT1P3 DNAI2 IL17F RP11-723O4.3 ATP6V1E1P1 SLC7A5P1 EEF1DP8 IFNA12P DCDC2C ANKRD26P1 CFAP45 RANBP6 SPINK8 AC024937.2 RP3-477O4.5 IL17B HSPD1P10 FABP12 GNAT1 RP11-113K21.3 CTB-60E11.11
ZNF92 DNAJA1 RP11-102M11.1 SPACDR ULBP3 ALOXE3 UBTFL6 KRT18P17 OR4D2 TMEM38A RPS27P29 PSD2 TNXA LATS2 FUT5 RNF148 OR2C1 KCNJ4 FBXO33 CTNNA1P1 GOLGA6A AP000438.4 CTSLP1 RP11-61N20.3 HSF2
SPAG6 TTC41P NUTM2F AC090286.2 GHC-602D8.2 RP11-361M10.3 HSPA4 DRC11L ZNF878 CCNT1 WDR49 PCDHA8 BICD1P1 TXNL4B SOX15 PCDHA13 RPSAP61 RP11-29H23.5 GAGE10 KATNA1 RP11-644F5.15 RP11-178C3.1 NUP210L NOCT VN1R11P
HNRNPCP1 PCDHA1 POLG2 TEX29 TFAMP1 AL590763.5 CCDC121 DCT THAP1 NUTM2E SLC38A2 RYBP DCDC2B PAPOLB C1DP2 RP11-1E1.2 NMB RP11-125O5.2 RP11-792A8.1 ZSCAN12P1 TUBA3GP RYR1 RP11-1167A19.6 GSC2 GPR75
HOXA1 SLC10A5P1 RP4-791K14.2 ZKSCAN8P2 CFAP43 RP11-287D1.3 DNAH17 CTD-3105H18.4 CDKL4 RSPH10B2 RP11-434D2.11 AC109829.1 CRYBA1 SLC22A14 TIGD3 CTRB2 CTD-2008P7.6 ZNF143 RP11-1259L22.2 MAP1LC3B2 RAET1L CHRNA10 ENDOU WDR47 CPLX4
CFAP20 ZNF34 RP11-29H23.6 ZBTB46 SKP1P1 C1DP4 KRT8P12 CYP2U1 MEIOB CBARP TAS1R1 TPRX2 ZNF597 RP11-1035H13.3 TBC1D15 EID2 TMED7-TICAM2 PLD6 SPTY2D1 DUSP14 CTD-3138B18.4 CTSLP6 AC093616.4 FOXD1 RP11-727F15.14
RLN3 RPL7P50 CPNE9 GARIN1A CST9L SLC22A16 BFSP1 HSP90AA6P ATP6V1C1 SMG1P2 TEKT1 B3GNT4 COL20A1 ATP6V1A TAF4B EIF5A2P1 UCP3 TUBB8P7 OVGP1 DDX3X SREK1IP1 SNX16 SUPV3L1 LGALS13 CNTF
GS1-124K5.2 MGME1 DNAH10 GPR137B RBBP5 AC098592.6 RP1-130H16.18 DNAH10OS RP11-728K20.1 LGALS16 HMGB3P26 PALS2 SIRT1 FKBP14 RP11-119H12.4 RP11-147I3.1 RP11-876N24.1 PRR35 ZNF77 THAP9 TUBB2BP1 ZBTB43 RP1-127B20.4 KCNS1 SIRT4
RLF RP11-20I23.1 MEX3B QRICH2 IRX2 SCGB1D1 CITED1 ZSCAN21 ADPRHL1 PPM1D SENP3-EIF4A1 RP11-458F8.1 RBBP6 SLCO1B7 ZNF410 CDK5R1 SKA2 UBE2SP2 RP13-492C18.2 POLB BCRP3 YWHAG FAM53A RNF133 RTN4R
GOLGA6D SLC10A6 VN1R13P RPS4XP22 MED26 SLC2A9 RPS15AP18 TAF13 TPTE2 ERCC6L RSPH6A PIP5K1A ZNF560 LRRC8E CCNP NLRP9 DLG2 CTD-2184D3.1 BTG3 PLK5 CHRM1 HORMAD2 KANSL2 OOSP1 OPN1MW3
